GO term: deubiquitinase activity
Species: Rattus norvegicus
Database: Gene Ontology annotations
Description: An isopeptidase activity that cleaves ubiquitin from a target protein to which it is conjugated.
Identifier: GO:0101005
Synonyms: ubiquitinyl hydrolase activity
Parent terms: is a ubiquitin-like protein peptidase activity
Child terms with annotated genes: cysteine-type deubiquitinase activity (95); K63-linked deubiquitinase activity (16); metal-dependent deubiquitinase activity (10); histone deubiquitinase activity (10); K11-linked deubiquitinase activity (1); K48-linked deubiquitinase activity (20)
Aspect: molecular function
Evidence codes: IBA biological aspect of ancestor; IDA direct assay; IEA electronic annotation; ISO sequence orthology; ISS sequence or structural similarity

Genes annotated directly (3):
- Desi2 (desumoylating isopeptidase 2): enables, IBA
- Usp7 (ubiquitin specific peptidase 7): enables, ISS; ISO
- Eif3f (eukaryotic translation initiation factor 3, subunit F): enables, IEA

Genes annotated directly: enables, IEA; ISO (11):
Josd1 Josd2 Uchl3 Usp12 Usp25 Usp44 Usp46 Usp47 Usp5 Usp9x Zranb1

Genes annotated directly: enables, ISO (8):
Otud5, Usp14, Usp28, Usp48, Usp15, Usp12l1, Stambp, Usp26

Shown not to apply (1):
- Usp53 (ubiquitin specific peptidase 53)

Complexes and other annotated entities (1):
- 19S proteasome regulatory complex: enables, IDA PMID:37228199

Further genes annotated to more specific terms (79):
- Atxn3 (ataxin 3)
- Bap1 (BRCA1 associated deubiquitinase 1)
- Brcc3 (BRCA1/BRCA2-containing complex subunit 3)
- Brcc3dc (BRCA1/BRCA2-containing complex, subunit 3, domain containing)
- Cops5 (COP9 signalosome subunit 5)
- Cyld (CYLD lysine 63 deubiquitinase)
- Eif3h (eukaryotic translation initiation factor 3, subunit H)
- ENSRNOG00000070918
- Mindy1 (MINDY lysine 48 deubiquitinase 1)
- Mindy2 (MINDY lysine 48 deubiquitinase 2)
- Mindy3 (MINDY lysine 48 deubiquitinase 3)
- Mindy4 (MINDY lysine 48 deubiquitinase 4)
- Mindy4b (MINDY family member 4B)
- Mpnd (MPN domain containing)
- Mysm1 (myb-like, SWIRM and MPN domains 1)
- Otub1 (OTU deubiquitinase, ubiquitin aldehyde binding 1)
- Otub1l1 (OTU deubiquitinase, ubiquitin aldehyde binding 1 like 1)
- Otub2 (OTU deubiquitinase, ubiquitin aldehyde binding 2)
- Otud1 (OTU deubiquitinase 1)
- Otud3 (OTU deubiquitinase 3)
- Otud4 (OTU deubiquitinase 4)
- Otud6a (OTU deubiquitinase 6A)
- Otud6b (OTU deubiquitinase 6B)
- Otud7a (OTU deubiquitinase 7A)
- Otud7b (OTU deubiquitinase 7B)
- Otulin (OTU deubiquitinase with linear linkage specificity)
- Psmd14 (proteasome 26S subunit, non-ATPase 14)
- Senp3 (SUMO specific peptidase 3)
- Stambpl1 (STAM binding protein-like 1)
- Tank (TRAF family member-associated NFKB activator)
- Tnfaip3 (TNF alpha induced protein 3)
- Uchl1 (ubiquitin C-terminal hydrolase L1)
- Uchl5 (ubiquitin C-terminal hydrolase L5)
- Usp1 (ubiquitin specific peptidase 1)
- Usp10 (ubiquitin specific peptidase 10)
- Usp11 (ubiquitin specific peptidase 11)
- Usp13 (ubiquitin specific peptidase 13)
- Usp16 (ubiquitin specific peptidase 16)
- Usp17l (ubiquitin specific peptidase 17 like)
- Usp17l8 (ubiquitin specific peptidase 17 like family member 8)
- Usp17la (ubiquitin specific peptidase 17-like A)
- Usp17la2 (ubiquitin specific peptidase 17-like a2)
- Usp17lh (ubiquitin specific peptidase 17 like H)
- Usp18 (ubiquitin specific peptidase 18)
- Usp19 (ubiquitin specific peptidase 19)
- Usp2 (ubiquitin specific peptidase 2)
- Usp20 (ubiquitin specific peptidase 20)
- Usp21 (ubiquitin specific peptidase 21)
- Usp22 (ubiquitin specific peptidase 22)
- Usp24 (ubiquitin specific peptidase 24)
- Usp27x (ubiquitin specific peptidase 27, X-linked)
- Usp29 (ubiquitin specific peptidase 29)
- Usp3 (ubiquitin specific peptidase 3)
- Usp30 (ubiquitin specific peptidase 30)
- Usp31 (ubiquitin specific peptidase 31)
- Usp32 (ubiquitin specific peptidase 32)
- Usp33 (ubiquitin specific peptidase 33)
- Usp34 (ubiquitin specific peptidase 34)
- Usp35 (ubiquitin specific peptidase 35)
- Usp36 (ubiquitin specific peptidase 36)
- Usp37 (ubiquitin specific peptidase 37)
- Usp38 (ubiquitin specific peptidase 38)
- Usp39 (ubiquitin specific peptidase 39)
- Usp4 (ubiquitin specific peptidase 4)
- Usp40 (ubiquitin specific peptidase 40)
- Usp42 (ubiquitin specific peptidase 42)
- Usp43 (ubiquitin specific peptidase 43)
- Usp45 (ubiquitin specific peptidase 45)
- Usp49 (ubiquitin specific peptidase 49)
- Usp50 (ubiquitin specific peptidase 50)
- Usp51 (ubiquitin specific peptidase 51)
- Usp53 (ubiquitin specific peptidase 53)
- Usp54 (ubiquitin specific peptidase 54)
- Usp8 (ubiquitin specific peptidase 8)
- Usp9y (ubiquitin specific peptidase 9, Y-linked)
- Vcpip1 (valosin containing protein interacting protein 1)
- Yod1 (YOD1 deubiquitinase)
- Zc3h12a (zinc finger CCCH type containing 12A)
- Zup1 (zinc finger containing ubiquitin peptidase 1)
